type 1 galanin receptor binding
Gallus gallus, Gene Ontology annotations

Binding to a type 1 galanin receptor.

Identifier: GO:0031764
Parent terms: is a galanin receptor binding
Aspect: molecular function
Evidence codes: IEA electronic annotation

Genes annotated directly (1):
- GAL (galanin and GMAP prepropeptide): enables, IEA
